Structure: pectoral fin (part 1 of 3)
Species: Danio rerio
Database: Alliance of Genome Resources curated wild-type expression
Description: Paired fin that is located in the thoracic region of the body.
Identifier: ZFA:0001161
Synonyms: forefin; pectoral fins
Parent terms: is a paired fin
Child terms with annotated genes: pectoral fin musculature (607); pectoral fin skeleton (131); mesenchyme pectoral fin (62); pectoral fin vasculature (5); pectoral fin fold (15); pectoral fin nerve (2)
Aspect: zebrafish anatomy
Further genes annotated only to more specific terms: 552

Genes expressed here (956):
- aamp: (Pharyngula:Prim-15, RNA in situ); (Pharyngula:Prim-25, RNA in situ); 2 more
- aars1: (Hatching:Long-pec, RNA in situ) PMID:34872004
- aarsd1: (Pharyngula:High-pec, RNA in situ); (Hatching:Long-pec, RNA in situ)
- abce1: (Pharyngula:High-pec, RNA in situ); (Pharyngula:Prim-15, RNA in situ); 2 more
- abraa (actin binding Rho activating protein a): (Hatching:Long-pec, RNA in situ) PMID:22815879
- acana: (Larval:Day 4, RNA in situ) PMID:15003632; (Larval:Day 5, RNA in situ) PMID:15003632; 2 more
- ace: (Larval:Day 5, RNA in situ)
- acp5a (acid phosphatase 5, tartrate resistant a): (Larval:Day 5, protein function) PMID:24567948
- acta1a: (Larval:Protruding-mouth, RNA in situ) PMID:29420541
- actc1b: (Larval:Day 5, RNA in situ); (Hatching:Long-pec, RNA in situ); 1 more
- actn1: (Hatching:Long-pec, RNA in situ) PMID:22253474
- actn2b: (Hatching:Long-pec, RNA in situ) PMID:22253474
- actn3a: (Pharyngula:Prim-15, RNA in situ); (Pharyngula:Prim-25, RNA in situ)
- adarb1a: (Larval:Protruding-mouth, RNA in situ) PMID:24818983
- adgra3: (Hatching:Long-pec, RNA in situ) PMID:23821037
- adgrd1: (Hatching:Long-pec, RNA in situ); (Pharyngula:High-pec, RNA in situ)
- adh5: (Hatching:Pec-fin, RNA in situ) PMID:12622732
- adi1: (Pharyngula:Prim-15, RNA in situ); (Hatching:Long-pec, RNA in situ); 2 more
- agr1: (Larval:Day 5, RNA in situ) PMID:25630240
- agrn: (Hatching:Long-pec, RNA in situ); (Pharyngula:High-pec, RNA in situ)
- ahctf1: (Hatching:Long-pec, RNA in situ) PMID:19073184
- ahr2: (Hatching:Long-pec, RNA in situ) PMID:12151636
- aimp1a: (Hatching:Long-pec, RNA in situ) PMID:34872004
- aimp2: (Hatching:Long-pec, RNA in situ) PMID:34872004
- alcamb: (Hatching:Long-pec, RNA in situ); (Hatching:Long-pec, RNA in situ) PMID:19107846; 1 more
- aldh1a2: (Larval:Day 5, RNA in situ) PMID:16774994
- aldh1l1 (aldehyde dehydrogenase 1 family, member L1): (Adult, western) PMID:28096348
- aldh2.1: (Adult, RT-PCR) PMID:17312945
- aldh2.2: (Adult, RT-PCR) PMID:17312945
- aldh7a1: (Hatching:Long-pec, RNA in situ) PMID:25004007
- aldoaa (aldolase, fructose-bisphosphate A a): (Hatching:Long-pec, RNA in situ); (Larval:Day 5, RNA in situ); 1 more
- aldoab: (Larval:Day 5, RNA in situ); (Larval:Protruding-mouth, RNA in situ); 1 more
- alpl: (Pharyngula:Prim-15, RNA in situ); (Pharyngula:Prim-15, RNA in situ) PMID:32770041; 3 more
- and1: (Pharyngula:Prim-25, RNA-seq) PMID:39417578; (Larval:Day 4, RNA-seq) PMID:39417578; 6 more
- and2: (Hatching:Pec-fin, RNA-seq) PMID:39417578; (Larval:Day 5, RNA-seq) PMID:39417578; 6 more
- angptl2b: (Pharyngula:High-pec, RNA in situ) PMID:15939380
- angptl7: (Pharyngula:Prim-15, RNA in situ); (Pharyngula:Prim-25, RNA in situ)
- aopep (aminopeptidase O (putative)): (Pharyngula:Prim-15, RNA in situ); (Pharyngula:Prim-25, RNA in situ)
- apoeb: (Larval:Protruding-mouth, RNA in situ) PMID:10090147; (Larval:Days 7-13, RNA in situ) PMID:10090147; 2 more
- aqp8a.1: (Larval:Protruding-mouth, RNA in situ) PMID:15802528
- aqp9a (aquaporin 9a): (Hatching:Long-pec, RNA in situ) PMID:30951885
- ar: (Larval:Day 4, RNA in situ) PMID:18816841; (Larval:Protruding-mouth, RNA in situ) PMID:18816841
- arhgap17a: (Pharyngula:High-pec, RNA in situ); (Hatching:Long-pec, RNA in situ)
- arhgef1: (Hatching:Long-pec, RNA in situ); (Pharyngula:High-pec, RNA in situ)
- arl6ip1: (Hatching:Long-pec, RNA in situ) PMID:19097054
- arnt2: (Hatching:Long-pec, RNA in situ) PMID:12151636
- atp1a2a (ATPase Na+/K+ transporting subunit alpha 2a): (Hatching:Pec-fin, RNA in situ) PMID:23097043
- atp1b2b: (Larval:Protruding-mouth, RNA in situ) PMID:18799547
- atp2a1: (Larval:Protruding-mouth, RNA in situ); (Hatching:Long-pec, RNA in situ); 1 more
- atp2a2a: (Hatching:Long-pec, RNA in situ) PMID:16314582
- atp2a2b: (Pharyngula:Prim-15, RNA in situ); (Pharyngula:Prim-25, RNA in situ)
- atp5f1a: (Hatching:Long-pec, RNA in situ) PMID:22465854
- auts2a: (Hatching:Long-pec, RNA in situ) PMID:23349641
- axin2: (Pharyngula:High-pec, RNA in situ); (Hatching:Long-pec, RNA in situ); 2 more
- bambib (BMP and activin membrane bound inhibitor b): (Pharyngula:Prim-25, RNA in situ); (Pharyngula:Prim-15, RNA in situ); 2 more
- bap1 (BRCA1 associated deubiquitinase 1): (Hatching:Long-pec, RNA in situ) PMID:32848183; (Larval:Protruding-mouth, RNA in situ) PMID:32848183
- barx1: (Larval:Protruding-mouth, RNA in situ) PMID:18590717; (Hatching:Long-pec, RNA in situ) PMID:18590717
- barx2: (Hatching:Long-pec, RNA in situ) PMID:18590717
- bcam: (Hatching:Long-pec, RNA in situ); (Pharyngula:High-pec, RNA in situ); 2 more
- bdnf: (Larval:Day 4, immunohistochemistry) PMID:11600319; (Larval:Day 4, RNA in situ) PMID:9641529; 1 more
- bgnb: (Hatching:Long-pec, RNA in situ); (Larval:Day 5, RNA in situ); 1 more
- bhlha9: (Hatching:Pec-fin, RNA in situ) PMID:22147889
- bmp16: (Pharyngula:Prim-25, RNA in situ) PMID:19951429
- bmp2a: (Pharyngula:Prim-15, RNA in situ); (Pharyngula:Prim-25, RNA in situ) PMID:10976049; 4 more
- bmp2b: (Larval:Protruding-mouth, RNA in situ) PMID:36332886; (Pharyngula:Prim-25, RNA in situ) PMID:16221725
- bmp3: (Hatching:Long-pec, RNA in situ) PMID:22876193; (Hatching:Long-pec, RNA in situ) PMID:25328556; 2 more
- bmp4: (Pharyngula:Prim-25, RNA in situ); (Pharyngula:Prim-15, RNA in situ); 4 more
- bmp6: (Hatching:Long-pec, RNA in situ); (Pharyngula:High-pec, RNA in situ); 2 more
- bmp7b: (Larval:Protruding-mouth, RNA in situ) PMID:18602348; (Hatching:Long-pec, RNA in situ) PMID:18602348
- bmper: (Hatching:Long-pec, RNA in situ) PMID:19161246
- boc: (Pharyngula:High-pec, RNA in situ); (Hatching:Long-pec, RNA in situ)
- brd2a: (Pharyngula:High-pec, RNA in situ) PMID:18402692
- brd2b: (Pharyngula:High-pec, RNA in situ) PMID:18402692
- ca2: (Adult, western) PMID:28096348; (Hatching:Long-pec, RNA in situ) PMID:29738878
- cad: (Hatching:Long-pec, RNA in situ) PMID:15937129
- calm1b: (Pharyngula:Prim-15, RNA in situ); (Pharyngula:Prim-25, RNA in situ)
- calub: (Pharyngula:High-pec, RNA in situ); (Hatching:Long-pec, RNA in situ)
- camk2b1: (Larval:Protruding-mouth, RNA in situ) PMID:17103413
- camk2b2: (Pharyngula:Prim-25, RNA in situ) PMID:19345202; (Hatching:Long-pec, RNA in situ) PMID:19345202
- camk2g1: (Larval:Protruding-mouth, RNA in situ) PMID:17103413
- canx: (Larval:Protruding-mouth, RNA in situ) PMID:23873374; (Hatching:Long-pec, RNA in situ) PMID:23873374; 6 more
- capn2a: (Hatching:Long-pec, RNA in situ) PMID:18265014
- capn2b: (Hatching:Long-pec, RNA in situ) PMID:18265014
- capn2l: (Pharyngula:High-pec, RNA in situ); (Hatching:Long-pec, RNA in situ)
- capns1a: (Hatching:Long-pec, RNA in situ) PMID:18265014
- capns1b: (Hatching:Long-pec, RNA in situ) PMID:18265014
- carmil1: (Larval:Protruding-mouth, RNA in situ) PMID:26426389
- cars1: (Hatching:Long-pec, RNA in situ) PMID:34872004
- cast: (Hatching:Long-pec, RNA in situ) PMID:18265014
- casz1: (Hatching:Long-pec, RNA in situ); (Pharyngula:High-pec, RNA in situ)
- cav3: (Larval:Protruding-mouth, RNA in situ) PMID:15888488
- cavin4b: (Pharyngula:Prim-25, RNA in situ); (Pharyngula:Prim-15, RNA in situ)
- ccdc3b: (Pharyngula:High-pec, RNA in situ); (Pharyngula:Prim-15, RNA in situ); 2 more
- ccdc86: (Pharyngula:Prim-25, RNA in situ); (Pharyngula:Prim-15, RNA in situ)
- ccn2a: (Larval:Day 4, RNA in situ) PMID:20503371; (Hatching:Pec-fin, RNA in situ) PMID:20503371; 4 more
- ccnb1: (Hatching:Long-pec, RNA in situ); (Pharyngula:Prim-25, RNA in situ)
- ccnd1: (Pharyngula:Prim-25, RNA in situ) PMID:18811955; (Pharyngula:High-pec, RNA in situ) PMID:18811955; 1 more
- cct4: (Pharyngula:High-pec, RNA in situ); (Hatching:Long-pec, RNA in situ); 2 more
- cct5 (chaperonin containing TCP1, subunit 5 (epsilon)): (Larval:Day 5, RNA in situ); (Larval:Protruding-mouth, RNA in situ); 1 more
- cd151: (Pharyngula:High-pec, RNA in situ); (Hatching:Long-pec, RNA in situ)
- cd276: (Hatching:Long-pec, RNA in situ); (Pharyngula:High-pec, RNA in situ)
- cd82a: (Pharyngula:Prim-25, RNA in situ); (Hatching:Long-pec, RNA in situ); 2 more
- cdh1: (Larval:Days 14-20, RNA in situ) PMID:14648850
- cdh15: (Pharyngula:Prim-15, RNA in situ); (Pharyngula:Prim-25, RNA in situ); 2 more
- cdh2: (Larval:Days 14-20, RNA in situ) PMID:14648850; (Larval:Days 14-20, immunohistochemistry) PMID:14648850
- cdh5: (Hatching:Long-pec, RNA in situ) PMID:15802528
- cdkl5: (Hatching:Long-pec, RNA in situ) PMID:34913468; (Larval:Protruding-mouth, RNA in situ) PMID:34913468
- cdkn1bb: (Hatching:Long-pec, RNA in situ); (Pharyngula:Prim-15, RNA in situ); 2 more
- cdon: (Hatching:Long-pec, RNA in situ); (Pharyngula:Prim-15, RNA in situ); 2 more
- celf1: (Hatching:Long-pec, RNA in situ) PMID:24005864
- cers1 (ceramide synthase 1): (Hatching:Long-pec, RNA in situ) PMID:23203913
- cers2a: (Hatching:Long-pec, RNA in situ) PMID:23203913
- cers2b: (Hatching:Long-pec, RNA in situ) PMID:23203913
- cers3a: (Hatching:Long-pec, RNA in situ) PMID:23203913
- cers3b: (Hatching:Long-pec, RNA in situ) PMID:23203913
- cers4a: (Hatching:Long-pec, RNA in situ) PMID:23203913
- cers4b: (Hatching:Long-pec, RNA in situ) PMID:23203913
- cers5: (Hatching:Long-pec, RNA in situ) PMID:23203913
- cers6: (Hatching:Long-pec, RNA in situ) PMID:23203913
- ces2a: (Hatching:Long-pec, RNA in situ)
- cfl1: (Hatching:Long-pec, RNA in situ); (Pharyngula:Prim-25, RNA in situ)
- chaf1a: (Pharyngula:Prim-15, RNA in situ); (Pharyngula:High-pec, RNA in situ); 2 more
- chaf1b: (Hatching:Long-pec, RNA in situ) PMID:18156805
- chpf2: (Pharyngula:Prim-25, RNA in situ) PMID:23703795; (Hatching:Long-pec, RNA in situ) PMID:23703795
- chpfa: (Hatching:Long-pec, RNA in situ) PMID:23703795; (Larval:Protruding-mouth, RNA in situ) PMID:23703795
- chst11: (Hatching:Pec-fin, RNA in situ) PMID:25793894; (Hatching:Long-pec, RNA in situ) PMID:25793894; 2 more
- chst12a: (Pharyngula:Prim-25, RNA in situ) PMID:25793894; (Hatching:Long-pec, RNA in situ) PMID:25793894
- chst12b.1: (Hatching:Long-pec, RNA in situ) PMID:25793894; (Larval:Protruding-mouth, RNA in situ) PMID:25793894; 1 more
- chst14: (Hatching:Long-pec, RNA in situ) PMID:25793894
- chst3a: (Hatching:Long-pec, RNA in situ) PMID:25793894; (Larval:Protruding-mouth, RNA in situ) PMID:25793894
- chst3b: (Larval:Protruding-mouth, RNA in situ) PMID:25793894
- chsy1: (Hatching:Long-pec, RNA in situ) PMID:21129728
- chsy3: (Hatching:Long-pec, RNA in situ) PMID:23703795
- chuk: (Hatching:Long-pec, RNA in situ) PMID:16051172; (Hatching:Pec-fin, RNA in situ) PMID:16051172
- cirbpa: (Pharyngula:Prim-25, RNA in situ); (Hatching:Long-pec, RNA in situ)
- ckmb: (Larval:Day 5, RNA in situ); (Pharyngula:High-pec, RNA in situ); 1 more
- clec14a: (Hatching:Long-pec, RNA in situ) PMID:15802528
- clic2 (CLIC family member 2): (Pharyngula:High-pec, RNA in situ); (Hatching:Long-pec, RNA in situ)
- clu (clusterin): (Hatching:Long-pec, RNA in situ) PMID:25434681
- cnbpa: (Hatching:Long-pec, RNA in situ); (Pharyngula:Prim-25, RNA in situ) PMID:17471504; 2 more
- cnfn: (Hatching:Long-pec, RNA in situ); (Pharyngula:High-pec, RNA in situ)
- cnrip1b: (Hatching:Long-pec, RNA in situ) PMID:28687732
- col10a1a: (Pharyngula:Prim-25, RNA in situ) PMID:19161246
- col11a2: (Hatching:Long-pec, RNA in situ) PMID:19638309
- col15a1a: (Hatching:Long-pec, RNA in situ) PMID:18281032; (Pharyngula:Prim-25, RNA in situ) PMID:18281032
- col18a1a: (Larval:Protruding-mouth, RNA in situ) PMID:19895802
- col1a1a: (Larval:Day 4, RNA in situ) PMID:26876635; (Hatching:Long-pec, RNA in situ) PMID:26876635; 2 more
- col1a1b: (Larval:Day 4, RNA in situ) PMID:26876635
- col1a2: (Larval:Day 4, RNA in situ) PMID:26876635; (Larval:Day 5, RNA in situ) PMID:30290151
- col22a1: (Hatching:Long-pec, RNA in situ) PMID:30541770; (Larval:Day 4, RNA in situ) PMID:30541770
- col2a1a: (Larval:Protruding-mouth, RNA in situ) PMID:25340762; (Larval:Protruding-mouth, RNA in situ) PMID:18590717; 5 more
- col5a2a: (Hatching:Long-pec, RNA in situ); (Pharyngula:High-pec, RNA in situ)
- col6a1: (Hatching:Long-pec, RNA in situ) PMID:31882701; (Larval:Protruding-mouth, RNA in situ) PMID:31882701
- col6a2: (Hatching:Long-pec, RNA in situ) PMID:31882701; (Hatching:Long-pec, RNA in situ) PMID:26362255
- col6a3: (Hatching:Long-pec, RNA in situ) PMID:31882701
- col6a4a: (Hatching:Long-pec, RNA in situ) PMID:26362255
- col6a4b: (Hatching:Long-pec, RNA in situ) PMID:26362255
- col8a1a: (Larval:Day 5, RNA in situ); (Larval:Protruding-mouth, RNA in situ)
- comp: (Hatching:Long-pec, RNA in situ); (Pharyngula:High-pec, RNA in situ); 1 more
- cox4i1: (Pharyngula:Prim-25, RNA in situ); (Pharyngula:Prim-15, RNA in situ)
- cox6a1: (Hatching:Long-pec, RNA in situ); (Pharyngula:High-pec, RNA in situ)
- cpa6: (Hatching:Long-pec, RNA in situ) PMID:20885977
- cpsf1: (Pharyngula:Prim-25, RNA in situ) PMID:21330472; (Hatching:Long-pec, RNA in situ) PMID:21330472
- cpsf6: (Pharyngula:Prim-25, RNA in situ); (Hatching:Long-pec, RNA in situ)
- cpt1a2b: (Hatching:Long-pec, RNA in situ) PMID:41307307
- crabp2a: (Pharyngula:Prim-25, RNA in situ) PMID:15661643; (Hatching:Long-pec, RNA in situ) PMID:15661643
- crabp2b: (Pharyngula:Prim-25, RNA in situ) PMID:15661643; (Hatching:Long-pec, RNA in situ) PMID:15661643
- crbn: (Hatching:Long-pec, RNA in situ) PMID:20223979
- creb3l2 (cAMP responsive element binding protein 3 like 2): (Hatching:Long-pec, RNA in situ) PMID:21729877; (Pharyngula:Prim-25, RNA in situ) PMID:21729877; 1 more
- crispld1b: (Pharyngula:Prim-15, RNA in situ); (Pharyngula:Prim-25, RNA in situ)
- crtap: (Pharyngula:Prim-25, RNA in situ); (Pharyngula:Prim-15, RNA in situ)
- cry3a (cryptochrome circadian regulator 3a): (Larval:Protruding-mouth, RNA in situ) PMID:32848183; (Hatching:Long-pec, RNA in situ) PMID:32848183
- csad: (Hatching:Long-pec, RNA in situ) PMID:22907836
- csgalnact1a: (Pharyngula:Prim-25, RNA in situ) PMID:23703795; (Hatching:Long-pec, RNA in situ) PMID:23703795
- csgalnact2: (Pharyngula:Prim-25, RNA in situ) PMID:23703795; (Hatching:Long-pec, RNA in situ) PMID:23703795
- csnk1a1: (Pharyngula:High-pec, RNA in situ) PMID:18064361
- csnk1da: (Hatching:Long-pec, RNA in situ) PMID:18064361
- csnk1g2a: (Hatching:Long-pec, RNA in situ) PMID:18064361
- cspg4: (Larval:Day 4, RNA in situ) PMID:32240230
- ctbp2a: (Pharyngula:Prim-25, RNA in situ); (Pharyngula:Prim-15, RNA in situ)
- cthrc1a: (Hatching:Long-pec, RNA in situ); (Pharyngula:High-pec, RNA in situ)
- ctsk: (Pharyngula:High-pec, RNA in situ); (Larval:Day 4, RNA in situ) PMID:33806930; 5 more
- cul4a: (Hatching:Pec-fin, RNA in situ) PMID:25274780; (Pharyngula:Prim-5, RNA in situ) PMID:25274780; 5 more
- cyp1d1: (Pharyngula:High-pec, RNA in situ); (Hatching:Long-pec, RNA in situ)
- cyp26b1: (Larval:Day 6, RNA in situ) PMID:18927155; (Larval:Protruding-mouth, RNA in situ) PMID:18927155; 1 more
- cyp26c1: (Pharyngula:Prim-15, RNA in situ) PMID:15979416; (Pharyngula:High-pec, RNA in situ) PMID:15979416; 1 more
- cyyr1: (Larval:Protruding-mouth, RNA in situ); (Hatching:Long-pec, RNA in situ); 1 more
- dact3a: (Hatching:Long-pec, RNA in situ) PMID:25266145
- dap3: (Pharyngula:Prim-15, RNA in situ); (Pharyngula:Prim-25, RNA in situ); 2 more
- dars1: (Hatching:Long-pec, RNA in situ) PMID:34872004
- dcc: (Hatching:Long-pec, RNA in situ) PMID:16028271; (Larval:Day 5, RNA in situ) PMID:16028271
- ddr2a (discoidin domain receptor tyrosine kinase 2a): (Larval:Protruding-mouth, RNA-seq) PMID:42323896; (Larval:Day 5, RNA-seq) PMID:42323896
- ddx3xa: (Larval:Protruding-mouth, RNA in situ) PMID:41393511
- def6a: (Larval:Protruding-mouth, RNA in situ) PMID:22039507
- desma: (Larval:Day 5, RNA in situ) PMID:23840804
- dhrs9: (Pharyngula:Prim-25, RNA in situ) PMID:15967793
- dhx15: (Larval:Protruding-mouth, RNA in situ) PMID:31691804
- diabloa (diablo, IAP-binding mitochondrial protein a): (Pharyngula:Prim-15, RNA in situ); (Pharyngula:Prim-25, RNA in situ)
- disc1: (Hatching:Long-pec, RNA in situ) PMID:18996920
- dkk1b: (Hatching:Long-pec, RNA in situ) PMID:30327840
- dlat: (Hatching:Long-pec, RNA in situ) PMID:19007914; (Larval:Protruding-mouth, RNA in situ) PMID:19007914; 1 more
- dlx2a: (Hatching:Long-pec, RNA in situ) PMID:16221725; (Hatching:Long-pec, RNA in situ) PMID:17616924; 10 more
- dlx3b: (Pharyngula:Prim-25, RNA in situ); (Pharyngula:Prim-15, RNA in situ); 2 more
- dlx4b: (Hatching:Long-pec, RNA in situ); (Pharyngula:High-pec, RNA in situ)
- dlx5a: (Pharyngula:Prim-25, RNA in situ); (Pharyngula:High-pec, RNA in situ); 3 more
- dnajc2: (Pharyngula:Prim-15, RNA in situ); (Pharyngula:Prim-25, RNA in situ)
- dnmt1: (Hatching:Long-pec, RNA in situ) PMID:32848183; (Larval:Protruding-mouth, RNA in situ) PMID:32848183
- dnmt3aa: (Larval:Protruding-mouth, RNA in situ) PMID:24509247
- dnmt3ab: (Hatching:Long-pec, RNA in situ) PMID:24509247
- dnmt3ba: (Hatching:Long-pec, RNA in situ) PMID:24123478; (Larval:Protruding-mouth, RNA in situ) PMID:24123478; 1 more
- dnmt3bb.1 (DNA methyltransferase 3 beta, tandem duplicate b.1): (Hatching:Long-pec, RNA in situ) PMID:24509247; (Hatching:Long-pec, RNA in situ) PMID:24123478; 3 more
- dnmt3bb.2 (DNA methyltransferase 3 beta, tandem duplicate b.2): (Hatching:Long-pec, RNA in situ) PMID:24123478; (Larval:Protruding-mouth, RNA in situ) PMID:24123478
- dnmt3bb.3: (Larval:Protruding-mouth, RNA in situ) PMID:24123478; (Hatching:Long-pec, RNA in situ) PMID:24123478
- dre-mir-462: (Hatching:Long-pec, RNA in situ) PMID:26265472
- dre-mir-731: (Hatching:Long-pec, RNA in situ) PMID:26265472
- dscc1: (Pharyngula:Prim-15, RNA in situ); (Pharyngula:Prim-25, RNA in situ)
- dse (dermatan sulfate epimerase): (Larval:Protruding-mouth, RNA in situ) PMID:25793894
- dselb: (Larval:Protruding-mouth, RNA in situ) PMID:25793894; (Pharyngula:Prim-25, RNA in situ) PMID:25793894
- dspa: (Hatching:Long-pec, RNA in situ) PMID:29522173
- dspb: (Larval:Protruding-mouth, RNA in situ) PMID:29522173; (Larval:Day 4, RNA in situ) PMID:29522173; 1 more
- dusp6: (Pharyngula:Prim-25, RNA in situ) PMID:19887586; (Pharyngula:Prim-15, RNA in situ) PMID:19887586; 2 more
- dut: (Pharyngula:Prim-15, RNA in situ); (Pharyngula:Prim-25, RNA in situ)
- dync2li1: (Pharyngula:Prim-15, RNA in situ); (Pharyngula:Prim-25, RNA in situ)
- ecm2: (Hatching:Long-pec, RNA in situ); (Pharyngula:Prim-25, RNA in situ); 2 more
- ecrg4a: (Hatching:Long-pec, RNA in situ); (Larval:Day 5, RNA in situ); 1 more
- edn1: (Hatching:Long-pec, RNA in situ) PMID:10934026
- eed: (Hatching:Long-pec, RNA in situ) PMID:29985950
- eef1a1l1: (Hatching:Long-pec, RNA in situ); (Larval:Protruding-mouth, RNA in situ); 2 more
- efemp2a: (Hatching:Long-pec, RNA in situ); (Pharyngula:Prim-15, RNA in situ); 2 more
- efnb3b: (Pharyngula:High-pec, RNA in situ); (Pharyngula:Prim-25, RNA in situ); 2 more
- egfl6: (Hatching:Pec-fin, RNA in situ) PMID:25952972; (Hatching:Long-pec, RNA in situ) PMID:25952972
- eif3i: (Hatching:Long-pec, RNA in situ); (Pharyngula:Prim-25, RNA in situ)
- eif3ja: (Pharyngula:Prim-25, RNA in situ); (Pharyngula:Prim-15, RNA in situ)
- eif4a2: (Hatching:Long-pec, RNA in situ)
- eif4eb: (Pharyngula:High-pec, RNA in situ); (Hatching:Long-pec, RNA in situ)
- eif4g1b: (Hatching:Long-pec, RNA in situ)
- elf3: (Larval:Day 4, RNA in situ) PMID:36383615
- elovl1b: (Hatching:Long-pec, RNA in situ); (Pharyngula:High-pec, RNA in situ)
- elovl7b: (Hatching:Long-pec, RNA in situ); (Pharyngula:Prim-15, RNA in situ); 2 more
- emilin1a: (Pharyngula:High-pec, RNA in situ); (Hatching:Long-pec, RNA in situ); 2 more
- emilin3a: (Larval:Protruding-mouth, RNA in situ) PMID:19855023
- emp2: (Larval:Protruding-mouth, RNA in situ) PMID:24814193
- en1a: (Pharyngula:Prim-25, RNA in situ) PMID:16221725; (Pharyngula:Prim-15, RNA in situ) PMID:1363539; 1 more
- enpp2: (Pharyngula:Prim-25, RNA in situ) PMID:22821873; (Larval:Protruding-mouth, RNA in situ) PMID:22821873; 2 more
- entpd1: (Pharyngula:Prim-15, RNA in situ); (Pharyngula:Prim-25, RNA in situ); 2 more
- ephb3b: (Pharyngula:Prim-15, RNA in situ); (Pharyngula:Prim-25, RNA in situ); 2 more
- eprs1: (Hatching:Long-pec, RNA in situ) PMID:34872004
- ercc2: (Adult, RT-PCR) PMID:22187342
- esco2: (Hatching:Long-pec, RNA in situ) PMID:21637801
- esrra (estrogen related receptor alpha): (Pharyngula:High-pec, RNA in situ); (Hatching:Long-pec, RNA in situ)
- etfa: (Hatching:Long-pec, RNA in situ) PMID:23785301; (Larval:Days 7-13, immunohistochemistry) PMID:23785301
- etsrp: (Hatching:Pec-fin, RNA in situ) PMID:16336046
- etv4 (ETS variant transcription factor 4): (Hatching:Long-pec, RNA in situ) PMID:24759614; (Pharyngula:Prim-25, RNA in situ); 10 more
- etv5b: (Pharyngula:Prim-25, RNA in situ) PMID:16221725; (Pharyngula:Prim-25, RNA in situ) PMID:16501170
- ezh1: (Larval:Protruding-mouth, RNA in situ) PMID:29985950; (Hatching:Long-pec, RNA in situ) PMID:29985950
- ezh2: (Larval:Day 4, RNA in situ) PMID:28887218; (Hatching:Long-pec, RNA in situ) PMID:29985950; 4 more
- f11r.1: (Larval:Day 5, RNA in situ); (Pharyngula:High-pec, RNA in situ); 2 more
- f11r.2: (Hatching:Long-pec, RNA in situ) PMID:22815827
- f13a1b: (Hatching:Pec-fin, RNA in situ) PMID:21809079; (Hatching:Long-pec, RNA in situ) PMID:21809079
- fanca: (Larval:Protruding-mouth, RNA in situ) PMID:19101574
- fancg: (Hatching:Long-pec, RNA in situ) PMID:19101574
- fanci: (Hatching:Long-pec, RNA in situ) PMID:19101574
- farsa: (Hatching:Long-pec, RNA in situ) PMID:34872004
- fat1a: (Hatching:Long-pec, RNA in situ) PMID:15749076; (Pharyngula:Prim-15, RNA in situ) PMID:15749076
- fat3a: (Larval:Protruding-mouth, RNA in situ) PMID:25340762
- fbxw11b: (Hatching:Long-pec, RNA in situ) PMID:31402090; (Larval:Protruding-mouth, RNA in situ) PMID:31402090
- fer: (Larval:Protruding-mouth, RNA in situ) PMID:25184253; (Larval:Day 4, RNA in situ) PMID:25184253
- fgf10a: (Larval:Protruding-mouth, RNA in situ) PMID:22619390; (Pharyngula:Prim-15, RNA in situ) PMID:22619390; 8 more
- fgf16: (Pharyngula:Prim-25, RNA in situ) PMID:16815307
- fgf17: (Pharyngula:Prim-15, RNA in situ); (Pharyngula:Prim-25, RNA in situ)
- fgf24: (Hatching:Long-pec, RNA in situ) PMID:20950450; (Hatching:Long-pec, RNA in situ) PMID:24759614; 5 more
- fgf4: (Pharyngula:Prim-25, RNA in situ) PMID:10976049; (Hatching:Long-pec, RNA in situ) PMID:10976049
- fgf8a: (Pharyngula:Prim-25, RNA in situ) PMID:16221725; (Hatching:Long-pec, RNA in situ) PMID:17708537; 4 more
- fgfbp2b: (Larval:Protruding-mouth, RNA in situ) PMID:29551495; (Pharyngula:Prim-25, RNA in situ) PMID:29551495; 1 more
- fgfr1b: (Hatching:Long-pec, RNA in situ); (Pharyngula:High-pec, RNA in situ)
- fgfr2: (Hatching:Long-pec, RNA in situ); (Hatching:Long-pec, RNA in situ) PMID:20950450; 2 more
- fgfr3: (Hatching:Pec-fin, RNA in situ) PMID:32641982; (Hatching:Long-pec, RNA in situ); 1 more
- fgfrl1a: (Pharyngula:Prim-15, RNA in situ); (Pharyngula:Prim-25, RNA in situ); 3 more
- fgfrl1b: (Hatching:Long-pec, RNA in situ); (Hatching:Long-pec, RNA in situ) PMID:17011755; 4 more
- fhl1a: (Hatching:Long-pec, RNA in situ); (Pharyngula:High-pec, RNA in situ)
- fignl1: (Hatching:Long-pec, RNA in situ) PMID:33069857; (Hatching:Pec-fin, RNA in situ) PMID:33069857; 1 more
- fignl2: (Larval:Protruding-mouth, RNA in situ) PMID:33069857; (Hatching:Pec-fin, RNA in situ) PMID:33069857
- flot1b: (Larval:Day 5, RNA in situ) PMID:15690489
- flrt3: (Pharyngula:High-pec, RNA in situ); (Hatching:Long-pec, RNA in situ)
- fmodb: (Larval:Day 5, RNA in situ); (Hatching:Long-pec, RNA in situ); 3 more
- fndc3a: (Pharyngula:Prim-15, RNA in situ) PMID:31527654; (Hatching:Long-pec, RNA in situ) PMID:31527654; 1 more
- folr: (Larval:Day 4, RNA in situ) PMID:28826993; (Hatching:Long-pec, RNA in situ) PMID:28826993; 1 more
- foxp1b: (Hatching:Long-pec, RNA in situ) PMID:17876603; (Pharyngula:Prim-25, RNA in situ) PMID:17876603
- fpgs (folylpolyglutamate synthase): (Pharyngula:Prim-25, RNA in situ); (Pharyngula:Prim-15, RNA in situ)
- fras1: (Hatching:Long-pec, RNA in situ) PMID:18816440
- frem1a: (Hatching:Long-pec, RNA in situ) PMID:18816440
- frem2a: (Hatching:Long-pec, RNA in situ) PMID:18816440
- frem3: (Pharyngula:Prim-25, RNA in situ) PMID:18816440
- fstl1a: (Larval:Protruding-mouth, RNA in situ); (Hatching:Long-pec, RNA in situ) PMID:16890217
- fstl1b: (Hatching:Long-pec, RNA in situ); (Hatching:Long-pec, RNA in situ) PMID:16890217; 1 more
- fxyd3: (Pharyngula:Prim-15, RNA in situ); (Pharyngula:Prim-25, RNA in situ)
- fzd2 (frizzled class receptor 2): (Larval:Protruding-mouth, RNA in situ) PMID:19595791; (Hatching:Long-pec, RNA in situ) PMID:19595791; 1 more
- fzd6: (Larval:Protruding-mouth, RNA in situ) PMID:19595791; (Hatching:Long-pec, RNA in situ) PMID:19595791; 1 more
- fzd7a: (Pharyngula:Prim-15, RNA in situ); (Hatching:Long-pec, RNA in situ) PMID:19595791; 4 more
- fzd7b: (Hatching:Long-pec, RNA in situ) PMID:19595791; (Larval:Protruding-mouth, RNA in situ) PMID:19595791
- fzd8a: (Hatching:Long-pec, RNA in situ) PMID:19595791; (Larval:Protruding-mouth, RNA in situ) PMID:19595791
- gadd45ab: (Pharyngula:Prim-15, RNA in situ); (Pharyngula:Prim-25, RNA in situ)
- gadd45ga: (Pharyngula:Prim-25, RNA in situ); (Pharyngula:Prim-15, RNA in situ)
- galr1a: (Hatching:Long-pec, RNA in situ) PMID:23268327
- gars1: (Hatching:Long-pec, RNA in situ) PMID:34872004
- gatad1: (Hatching:Long-pec, RNA in situ) PMID:28955713
- gca: (Hatching:Long-pec, RNA in situ); (Pharyngula:High-pec, RNA in situ)
- gja1b: (Hatching:Long-pec, RNA in situ) PMID:15895415
- glcea: (Pharyngula:Prim-25, RNA in situ); (Hatching:Long-pec, RNA in situ); 2 more
- gle1 (GLE1 RNA export mediator): (Larval:Protruding-mouth, RNA in situ) PMID:22357925
- gli1: (Hatching:Long-pec, RNA in situ); (Pharyngula:High-pec, RNA in situ)
- gli2a: (Pharyngula:Prim-25, RNA in situ); (Hatching:Long-pec, RNA in situ); 2 more
- glis3: (Hatching:Long-pec, RNA in situ) PMID:30555422; (Adult, RT-PCR) PMID:30555422
- glsa: (Larval:Protruding-mouth, RNA in situ) PMID:25999794
- glsb: (Larval:Protruding-mouth, RNA in situ) PMID:25999794
- glsl: (Larval:Protruding-mouth, RNA in situ) PMID:25999794
- glud1a: (Hatching:Long-pec, RNA in situ); (Larval:Protruding-mouth, RNA in situ)
- glud1b: (Larval:Day 5, RNA in situ); (Larval:Protruding-mouth, RNA in situ); 1 more
- glulb: (Hatching:Long-pec, RNA in situ)
- gnav1: (Hatching:Long-pec, RNA in situ) PMID:38727814; (Larval:Protruding-mouth, RNA in situ) PMID:19164534; 1 more
- gnb1a: (Pharyngula:Prim-25, RNA in situ); (Hatching:Long-pec, RNA in situ)
- gnl2 (G protein nucleolar 2): (Hatching:Long-pec, RNA in situ); (Pharyngula:High-pec, RNA in situ); 2 more
- gpa33a: (Pharyngula:Prim-15, RNA in situ); (Pharyngula:Prim-25, RNA in situ)
